Organism: Escherichia coli K-12
Source: iModulonDB, PRECISE 278
Method: independent component analysis of RNA-seq profiles; genes with weights of opposite sign move in opposite directions

Genes (15):
- fucA (L-fuculose-phosphate aldolase): weight +0.310
- fucP (L-fucose:H(+) symporter): weight +0.283
- fucI (L-fucose isomerase): weight +0.269
- fucO (L-1,2-propanediol oxidoreductase): weight +0.240
- fucK (L-fuculokinase): weight +0.219
- uxaB (tagaturonate reductase): weight +0.181
- uxaC (D-glucoronate/D-galacturonate isomerase): weight +0.171
- uxaA (D-altronate dehydratase): weight +0.162
- fucU (L-fucose mutarotase): weight +0.160
- yqhD (NADPH-dependent aldehyde reductase YqhD): weight +0.132
- yeiQ (putative oxidoreductase YeiQ): weight +0.117
- exuT (hexuronate transporter): weight +0.109
- yagE (2-dehydro-3-deoxygluconate aldolase): weight +0.089
- pgi (glucose-6-phosphate isomerase): weight +0.088
- yagF (D-xylonate dehydratase): weight +0.082

iModulon: ExuR/FucR
Regulator: ExuR or FucR
Function: D-galacturonate and L-fucose catabolism
Category: Carbon Source Utilization
